cilium (GO:0005929)
Mus musculus, miEAA, GO Annotations indirect mature

microRNAs (207):
mmu-miR-362-5p mmu-miR-410-3p mmu-miR-181a-5p mmu-miR-466n-5p mmu-miR-301b-3p mmu-miR-466d-3p mmu-miR-338-3p mmu-miR-129-1-3p mmu-let-7f-5p mmu-miR-3090-3p mmu-miR-219a-5p mmu-miR-3470b mmu-miR-3473a mmu-miR-3082-5p mmu-miR-29b-1-5p mmu-let-7c-5p mmu-miR-374b-5p mmu-miR-3064-5p mmu-miR-379-5p mmu-miR-370-3p mmu-miR-717 mmu-miR-466e-5p mmu-let-7a-5p mmu-miR-10b-5p mmu-miR-224-5p
mmu-miR-208a-5p mmu-miR-3059-5p mmu-miR-467f mmu-miR-3963 mmu-let-7d-5p mmu-miR-721 mmu-miR-1306-5p mmu-miR-503-5p mmu-miR-691 mmu-miR-466o-5p mmu-miR-340-5p mmu-miR-1955-5p mmu-miR-466i-5p mmu-miR-3087-3p mmu-miR-466d-5p mmu-miR-466b-5p mmu-miR-5123 mmu-miR-297b-3p mmu-miR-3089-5p mmu-miR-706 mmu-miR-19b-3p mmu-miR-5106 mmu-miR-5101 mmu-miR-1193-5p mmu-miR-98-5p
mmu-miR-1264-3p mmu-miR-186-5p mmu-miR-1903 mmu-miR-139-5p mmu-miR-509-5p mmu-miR-203-3p mmu-miR-466a-3p mmu-miR-3075-5p mmu-miR-3110-5p mmu-miR-1954 mmu-miR-124-3p mmu-miR-200a-3p mmu-miR-17-5p mmu-miR-466a-5p mmu-miR-665-3p mmu-miR-34b-5p mmu-miR-3106-5p mmu-miR-363-3p mmu-miR-690 mmu-miR-1896 mmu-miR-344d-3p mmu-miR-130b-3p mmu-miR-153-3p mmu-miR-547-3p mmu-miR-129-2-3p
mmu-miR-466e-3p mmu-miR-713 mmu-miR-185-5p mmu-miR-181b-5p mmu-miR-30e-5p mmu-miR-26a-5p mmu-miR-129-5p mmu-miR-541-5p mmu-miR-3065-5p mmu-miR-582-5p mmu-miR-669m-5p mmu-miR-320-3p mmu-miR-5114 mmu-miR-686 mmu-miR-344e-3p mmu-miR-876-5p mmu-miR-758-3p mmu-miR-411-5p mmu-miR-324-5p mmu-miR-466n-3p mmu-miR-122-5p mmu-miR-425-5p mmu-miR-1912-3p mmu-miR-301a-3p mmu-miR-759
mmu-miR-5127 mmu-miR-1930-5p mmu-miR-1981-5p mmu-miR-125b-5p mmu-miR-741-3p mmu-let-7b-5p mmu-miR-804 mmu-miR-470-5p mmu-miR-669m-3p mmu-miR-466i-3p mmu-miR-466f-3p mmu-miR-337-3p mmu-miR-3066-5p mmu-miR-673-3p mmu-miR-3471 mmu-miR-3097-3p mmu-miR-339-5p mmu-miR-24-3p mmu-miR-20a-5p mmu-miR-181d-5p mmu-miR-1971 mmu-miR-466b-3p mmu-miR-3105-3p mmu-miR-290a-5p mmu-miR-31-5p
mmu-miR-125b-2-3p mmu-miR-92a-3p mmu-miR-9-5p mmu-miR-669f-3p mmu-miR-200b-3p mmu-miR-15a-5p mmu-miR-155-5p mmu-miR-3473c mmu-miR-1839-5p mmu-miR-1946b mmu-miR-876-3p mmu-miR-709 mmu-miR-466j mmu-miR-466c-5p mmu-miR-544-5p mmu-miR-3082-3p mmu-miR-1192 mmu-miR-5113 mmu-miR-453 mmu-miR-126a-5p mmu-miR-1933-3p mmu-miR-5125 mmu-miR-1950 mmu-miR-467g mmu-miR-1960
mmu-miR-190a-5p mmu-miR-669b-5p mmu-miR-448-5p mmu-let-7i-5p mmu-miR-3102-5p mmu-miR-150-5p mmu-miR-137-3p mmu-miR-329-3p mmu-miR-546 mmu-miR-10a-5p mmu-miR-466k mmu-miR-298-5p mmu-miR-687 mmu-miR-136-5p mmu-miR-3474 mmu-miR-1946a mmu-miR-326-3p mmu-miR-882 mmu-miR-223-3p mmu-miR-466h-5p mmu-miR-1199-5p mmu-miR-1187 mmu-miR-693-3p mmu-miR-452-5p mmu-miR-3057-5p
mmu-let-7e-5p mmu-miR-149-5p mmu-miR-434-3p mmu-miR-5107-5p mmu-miR-324-3p mmu-miR-363-5p mmu-miR-466l-5p mmu-miR-369-3p mmu-miR-466m-5p mmu-miR-5135 mmu-miR-1961 mmu-miR-3085-3p mmu-miR-495-3p mmu-miR-7b-5p mmu-miR-3094-5p mmu-miR-1195 mmu-let-7g-5p mmu-miR-377-3p mmu-miR-3962 mmu-miR-297a-5p mmu-miR-292a-5p mmu-miR-466p-3p mmu-miR-466p-5p mmu-miR-3083-5p mmu-miR-1897-5p
mmu-miR-466c-3p mmu-miR-504-5p mmu-miR-3473b mmu-miR-130a-3p mmu-miR-181c-5p mmu-miR-362-3p mmu-miR-140-5p
